Organism: Homo sapiens
Source: Enrichr library GeDiPNet 2023
Set type: genes associated with a disease
Resource: http://gedipnet.bicnirrh.res.in/

Genes (9):
SDHB SEC23B PIK3CA KLLN AKT1 SDHC PTEN SDHD USF3

Gene set: Cowden Syndrome
